Disease: cataract 21 multiple types
Species: Homo sapiens
Database: Alliance of Genome Resources disease annotations
Description: A cataract that has material basis in heterozygous mutation in the MAF gene on chromosome 16q23.
Identifier: DOID:0110256
Synonyms: cataract 21 multiple types, with or without microcornea; CCA4; congenital cataract, cerulean type, 4; CTRCT21; pulverulent cataract, juvenile-onset
Parent terms: is a autosomal dominant disease; is a cataract
Evidence codes: IAGP association of genotype and phenotype; IEA electronic annotation

Associated genes (1):
- MAF (MAF bZIP transcription factor): implicated via orthology, IEA based on Maf (Mmu) | implicated, IAGP
